microRNA set: Peyer's patch development
Species: Mus musculus
Database: miEAA, miRPathDB GO Biological process mature

microRNAs (1):
mmu-miR-3078-5p
